Organism: Homo sapiens
Source: ChEA3 tissue library, pancreas
Content: genes co-expressed with the factor in samples of this tissue

Co-expressed genes (300):
S100PBP, SLX4, CHFR, ZNF621, ZNF674, OGG1, RP11-347C12.1, AC024560.3, RSKR, NCBP3, ZNF8, CFAP54, POLE, RBM28, MDM4, USP49, CEP95, ZCCHC8, ESYT3, XRCC2, SMG1P3, SKINT1L, POU2F1, TMEM120B, AC073333.1,
LRRC74B, NOL9, CCDC150, ZNF37BP, FBXL18, PLCD4, BMS1P1, MIPOL1, STARD8, TCEANC2, PPARGC1B, SCLY, DNHD1, HERC2P3, CYSLTR1, HTN3, GSG1, NABP1, TAF8, MMS22L, SMG1, TNRC6A, RILPL1, ZNF839, SRGAP1,
MORC4, WDR55, MAPKAPK5, TRIM41, TUT4, TMEM45A, CHD7, NEDD4, SDHAP1, PDE6A, MTRNR2L12, GOLGA2P5, INSL6, PHF12, ACSF3, ORC4, FAM227A, HERC2P9, CEP295, SRSF4, RP11-226E21.4, GTF2IP20, SLC51A, SCART1, ZNF431,
ODF2L, KCNAB3, TIAM2, CORIN, EP400P1, SLC1A6, PROCA1, AL354822.1, PRPF3, FAM241A, STARD9, LRRC37A3, ZNF605, NAV3, SFXN2, RNF215, CLCN2, FOXK1, PFN1P2, RRN3P1, COL28A1, C4orf36, KCTD19, ADGRD2, MTRNR2L1,
NIBAN3, BLOC1S6, ZNF850, PMS2CL, MPV17L, CATSPERG, HLA-DQA1, RP11-619A10.1, SULT1B1, FAM229A, SYT15, ATP9B, LRIG2, SMG1P1, TPM3P9, ZNF70, GEN1, NBPF9, ZNF26, CEP89, GTF2IP12, L3MBTL1, TRPV1, RP11-1023L17.1, DBF4B,
CLN3, GYG2P1, METTL2B, GTF2IP7, HINFP, PDZD7, TMEM212, HERC2P5, ORC2, PRRC2C, NFAT5, DFFB, RPAP2, UBN2, DCDC2B, REL, RP11-551L14.4, REDIC1, AFG2A, GK5, C2CD3, MORN1, ODCP, STRC, RNFT2,
KMT2D, RP11-153M7.3, ANKHD1, ZNF169, KNTC1, CROCCP3, DGKD, ANKMY1, HERC2P8, RP11-56B16.1, SZT2, AP1M1, SIGLEC10, KMT2A, RP11-484L7.2, ABCB9, CHD1, MCM8, GGA3, OR7E162P, MSH5, ZNF789, FBXO24, FBXL20, TSEN2,
TIGD1, GOLGA6L4, GREB1L, TPTE2P2, SMG1P4, LRRC37A9P, SNX18P3, ASTN2, NOPCHAP1, TUBGCP4, MDN1, AMD1P4, ZC3H12D, UBR4, TOP3A, TMPRSS9, MTRNR2L8, EHMT1, ZC3H8, LRCH3, DCST1, ZNF101, OTULIN, RP11-583F2.1, SPATA31G1,
ZNF383, SMYD4, ZNF788P, RP1L1, FNBP4, HYKK, USP42, ATXN3, PTCHD1, RBM19, RNF125, CCDC144A, PSPN, TNFRSF9, AC017081.1, AC017081.3, PCNX4, KCNG4, KPNA5, GPR137C, TMCO6, XPNPEP3, DIP2A, PCDHGA8, ZNF273,
CEP43, SLC9A5, DOT1L, CTB-134H23.3, AKAP5, CCT6A3P, HTN1, DPY19L2P2, CCDC180, CCDC30, DDHD1, MTRNR2L10, DMTF1, ESR2, SLC47A2, CFAP74, ZBTB8B, POU5F2, ARHGAP11B, SEPTIN7P2, ZNF91, RRP7BP, SYT2, AF111168.1, MYO18A,
DRAXIN, SLC52A1, ZNF233, MTR, SAG, NPHP3, CEP250, ZNF891, STAG3, OR4A14P, CCNL1, DDX55, METTL8, CTC-281F24.3, SYNE3, CHAF1B, SLC4A5, ZNF665, RP11-646I6.3, GNRHR2, CHST6, LIMD1, QRSL1P3, CHRM5, MAS1,
STAC2, C3orf62, ASB3, SETD4, TFAP4, HSPBAP1, ZNF587, RP11-30L15.4, PARP15, POLR1HASP, ZNF782, TSPAN10, ZNF724, MIDEAS, FCAR, SLC5A5, CFLAR, ZNF774, ANKLE2, ZNF767P, AP000769.1, ACSM2B, ZNF493, VPS53, FAM111B

Transcription factor: PRDM15 (PR/SET domain 15)
